Facial palsy secondary to cranial hyperostosis
Homo sapiens, Human Phenotype Ontology gene annotations

Paralysis of the facial nerves on the basis of overgrowth of the cranial bones causing impingement upon the seventh cranial nerve.

Identifier: HP:0007285
Synonyms: Facial palsy caused by enlargement of cranial bones; Facial palsy caused by excessive growth of facial bones; Facial palsy caused by overgrowth of cranial bones; Facial palsy secondary to hypertrophy of cranial bones
Parent terms: is a Facial hyperostosis

Genes with this phenotype in their diseases (1):
- SOST (sclerostin): sclerosteosis 1 (OMIM:269500)
